# Human betacoronavirus 2c Jordan-N3/2012 N protein (gene: N)

Organism: Homo sapiens
Source: Enrichr library Virus-Host PPI P-HIPSTer 2020
Set type: human proteins that interact, or are predicted to interact, with a virus or viral protein
Resource: http://phipster.org/

Genes (18):
- SFN (stratifin)
- STAT1 (signal transducer and activator of transcription 1)
- FN1 (fibronectin 1)
- GRB2 (growth factor receptor bound protein 2)
- STAT3 (signal transducer and activator of transcription 3)
- CSNK2A1 (casein kinase 2 alpha 1)
- YWHAG (tyrosine 3-monooxygenase/tryptophan 5-monooxygenase activation protein gamma)
- TRIB3 (tribbles pseudokinase 3)
- EZR (ezrin)
- YWHAE (tyrosine 3-monooxygenase/tryptophan 5-monooxygenase activation protein epsilon)
- SRC (SRC proto-oncogene, non-receptor tyrosine kinase)
- CD8A (CD8 subunit alpha)
- YWHAZ (tyrosine 3-monooxygenase/tryptophan 5-monooxygenase activation protein zeta)
- ATM (ATM serine/threonine kinase)
- YWHAQ (tyrosine 3-monooxygenase/tryptophan 5-monooxygenase activation protein theta)
- YWHAH (tyrosine 3-monooxygenase/tryptophan 5-monooxygenase activation protein eta)
- TUBA1A (tubulin alpha 1a)
- YWHAB (tyrosine 3-monooxygenase/tryptophan 5-monooxygenase activation protein beta)
